# malonyl-CoA synthetase activity

Organism: Rattus norvegicus
Source: Gene Ontology annotations
Aspect: molecular function
Evidence codes: IEA electronic annotation; ISO sequence orthology

Catalysis of the reaction: malonate + ATP + coenzyme A = malonyl-CoA + AMP + diphosphate.

Genes annotated directly (1):
- Acsf3 (acyl-CoA synthetase family member 3): enables, IEA; ISO

Identifier: GO:0090409
Parent terms: is a CoA-ligase activity
